# PKD2L1

Organism: Homo sapiens
Source: Harmonizome dataset Pathway Commons Protein-Protein Interactions
Set type: interacting protein
Association: protein-protein associations from low-throughput or high-throughput protein-protein interaction data
Measurement: association by data aggregation

polycystic kidney disease 2-like 1. This gene encodes a member of the polycystin protein family. The encoded protein contains multiple transmembrane domains, and cytoplasmic N- and C-termini. The protein may be an integral membrane protein involved in cell-cell/matrix interactions. This protein functions as a calcium-regulated nonselective cation channel. Two transcript variants encoding different isoforms have been found for this gene. [provided by RefSeq, Dec 2011] (NCBI Entrez Gene Database, 9033)

Genes (4):
TNNI1 TNNI2 TNNI3 PKD1L3

Link: http://www.ncbi.nlm.nih.gov/gene/9033
